Organism: Homo sapiens
Source: Enrichr library Rummagene signatures
Set type: gene sets mined from supplementary tables of open-access papers
Resource: https://rummagene.com/

Labelled down (104):
ADAMTSL4, ADGRL2, ALDH3A1, ALPG, ALPI, ALPP, AMTN, AQP11, ARTN, BNIPL, CA9, CAPN10, CCDC57, CD247, CHDH, CHRNG, CYP2D6, CYP2D7, DCAF4, DCAF4L1, DCAF4L2, DLK2, DPYSL4, DTYMK, EID3,
ELMO3, ENO4, FAM229A, FGFBP1, FLACC1, FNDC9, FSD1, FSIP2, GARNL3, GCGR, GLRX2, GPR39, H2AC20, HES7, HOXA3, HYKK, IGFN1, ITGB1BP2, KCNRG, KCNV2, KIAA1328, KLHL31, KNDC1, LEAP2, LHX4,
LINGO2, LRP1B, LRRC37A, LRRC37A2, LRRC37A3, LRRC37B, LRRTM2, LSMEM1, METTL8, MFSD2A, MNMIP1, NAALAD2, NBEAL2, NEB, NPFF, NR4A2, NR6A1, PARP12, PHACTR1, PLEKHG1, PPP1R9A, PRDM6, PROZ, RAB3A, RAB40A,
RAB40AL, RAB40B, RAC3, RASGRF2, RBFA, RFX3, RNF133, S1PR3, SCLY, SLC47A1, SLC47A2, SMIM5, SMPD3, SPEG, SPINK13, STARD5, TBC1D30, TBX19, TEX19, TLCD1, TRIM17, TRIM46, TSACC, TYMP, UBE2F,
VEGFD, ZNF483, ZNF692, ZNF709

Set: PMC5636791-41467 2017 866 MOESM2 ESM.xls-DOWN In UVC Only-Symbol
Study: PMC5636791
